# negative regulation of mast cell chemotaxis (GO:0060755)

Organism: Homo sapiens
Source: miEAA, GO Annotations indirect mature

microRNAs (8):
- hsa-miR-1914-3p
- hsa-miR-3184-5p
- hsa-miR-423-5p
- hsa-miR-4710
- hsa-miR-5194
- hsa-miR-6734-5p
- hsa-miR-6738-5p
- hsa-miR-6825-5p
